Organism: Homo sapiens
Source: Enrichr library Rummagene transcription factors
Set type: gene sets mined from supplementary tables of open-access papers
Resource: https://rummagene.com/

Genes (16):
- ZNF709 (zinc finger protein 709)
- SWSAP1 (SWIM-type zinc finger 7 associated protein 1)
- HSH2D (hematopoietic SH2 domain containing)
- ZNF180 (zinc finger protein 180)
- ZNF507 (zinc finger protein 507)
- PRR19 (proline rich 19)
- SLC8A2 (solute carrier family 8 member A2)
- SULT2B1 (sulfotransferase family 2B member 1)
- CCDC159 (coiled-coil domain containing 159)
- ZNF670 (zinc finger protein 670)
- FXYD5 (FXYD domain containing ion transport regulator 5)
- TRAPPC5 (trafficking protein particle complex subunit 5)
- NR2C2AP (nuclear receptor 2C2 associated protein)
- TTC9B (tetratricopeptide repeat domain 9B)
- DAND5 (DAN domain BMP antagonist family member 5)
- PAK4 (p21 (RAC1) activated kinase 4)

Gene set: PMC10361959-41419 2023 5985 MOESM1 ESM.pdf-735-NFIX NFIX
Study: PMC10361959
